Transcription factor: LIN28A (lin-28 RNA binding posttranscriptional regulator A)
Species: Homo sapiens
Database: ChEA3 tissue library, other lower GI
Content: genes co-expressed with the factor in samples of this tissue

Co-expressed genes (300):
ZNF382, C5AR2, CASP14, AC074367.1, GMEB1, DRAXIN, SNX29P2, RP11-345J4.5, SLC35E3, FBXO27, MEMO1, ABCB5, CCNB3P1, RBM22P2, TRAPPC2, DHX9P1, RNF113B, RP11-111M22.2, METTL2B, RP11-346J10.3, ZIM3, ACTL7B, GP6, NOS2P3, RP11-346I3.2,
EIF1P7, CTD-2313J17.3, PRSS29P, CYCSP5, RP11-429P3.2, CTC-518B2.8, AC074019.2, RP11-350D23.4, AC069154.4, MRPS15P1, RP11-471G13.2, FTLP14, PYDC1, SCRG1, RP11-401L13.4, CTC-454I21.3, RP5-837O21.2, FGF22, SNRPGP2, RP11-458F8.3, BNIPL, CNR2, ZNF26, AP3B2, RP11-358L22.2,
EIF4A2P3, ZNF620, PCNX2, RPL5P17, CCNG1P1, CROCCP1, RCC2P6, CACNG8, LHFPL4, RP4-569D19.5, CCR4, LYPD5, ACOT9, GIGYF2, PDE6B, OPA3, TMEM130, UIMC1, RP11-307A17.2, CTB-167G5.6, MGAT4EP, FRG1FP, ZNF774, AC025335.1, CHST12,
ORC6, DNAAF1, ZNF383, RNFT2, KRT8P15, ZNF8, CXorf38, RP11-624J6.2, C2CD3, E2F3P2, KB-1396H2.2, DHFR2, TRNAU1AP, HMGB1P39, GNAQP1, YTHDF2P1, SLCO1A2, MTND1P9, ANKRD20A8P, GVQW1, LAIR1, RASEF, RP11-14I17.1, CABYR, CD200,
GP5, BTBD7P1, ARB2A, EFCAB5, UPF2, GFOD2, AP006285.1, AP006285.2, USP49, MTO1, GRM6, CAPN12, OLA1P2, GOSR1, PABIR3, SCAND2P, MPV17L, AC002985.3, CTD-2319I12.10, ZNF724, SMAGP, ST18, ATXN2, C17orf75, ANKRD30BP2,
ZNF483, FOSL1P1, XPNPEP3, TNFRSF9, CR392000.1, AC005262.4, LRRC2, RPL39P5, MAP1LC3C, ATP5MGL, RBFOX3, MCPH1, KIN, RP5-859M6.1, GRM7, ZNF283, VPS26AP1, NPFFR1, PRXL2C, P2RX5-TAX1BP3, LRRC27, HMGB1P5, LL0XNC01-221F2.2, GRAMD2A, CCDC54,
IHO1, RP5-1198O20.5, ODAD1, RGSL1, RPL32P3, GDPGP1, KBTBD12, CRTAM, YIPF4, HRK, KIAA2012, USP8, BBOF1, HEBP2, RP11-177B4.1, POLN, TCP10L, TSEN2, FRMPD1, CNPY1, PCDHGB8P, CEP104, RP11-385J1.3, ZNF835, CYP8B1,
LINC02210, NMNAT1, FBXL20, WDR76, CCDC191, RPL5P4, RP11-578F21.2, MAGI1, RPL5P34, TTYH1, SPRED3, HNRNPA1P54, AC069542.1, CFAP97D1, MMP13, SERPINB10, FBXO48, DUOXA2, TRIM41, ZNF431, OR1J1, PEX26, RSPH10B2, CIMIP5, AC083899.1,
FUT1, RP11-690G19.4, ZNF567, TMEM68, RP11-383F6.1, SRGAP3, CHRNB4, ZBTB8B, RP4-701O16.5, FBXW10, ZNF791, CLIP1, PTPN2, RPS6KA5, ATP1A4, CATSPERG, IFT54, C3orf62, CCDC90B, ARHGEF35, LARP1B, SDCCAG8, VPS33A, ASTN2, CTAGE9,
RP11-804M7.1, RNPC3, ZBTB8A, SNX22, SPRYD4, RPL12P35, SGO2, AC004953.1, CD28, SYCE2, PIGL, TBCCD1, EXPH5, ZNF556, NSRP1, CTD-3105H18.14, PTCHD1, RPS6P20, RP11-567M21.3, MAP3K7CL, TNR, FAM227A, CCL16, RP11-192H23.4, ARHGEF38,
STMND1, EIF1AY, MTRFR, SUN3, VASH2, MYO15A, FAM110D, DOCK8-AS1, BCRP7, ZPR1, DYNC1I2, BPI, DDX59, METTL21A, ZNF611, GJD4, ETF1P2, ERC2, PNPT1, RP11-496D1.2, KIR3DX1, WDR62, VWA3A, RPS20P22, GEMIN6,
PDCD6IPP2, ZMYND8, PANO1, AAK1, RSPH3, MTRNR2L4, CDHR4, ATAD3C, NUBPL, WHAMM, BNIP3P28, DSG3, ART3, PUS1, ARGFXP1, AZU1, AK9, NUDT17, RPL10P14, RHD, ZFP42, AP1M1, M1AP, HMGB1P3, BCAS4
